Organism: Gallus gallus
Source: Gene Ontology annotations
Aspect: biological process
Evidence codes: IEA electronic annotation

Genes annotated directly (3):
- ABCB7 (ATP binding cassette subfamily B member 7): involved in, IEA
- FAM210B (family with sequence similarity 210 member B): involved in, IEA
- SLC6A9 (solute carrier family 6 member 9): involved in, IEA

GO term: positive regulation of heme biosynthetic process
Any process that activates or increases the frequency, rate or extent of the chemical reactions and pathways resulting in the formation of heme.
Identifier: GO:0070455
Synonyms: positive regulation of haem biosynthetic process; positive regulation of heme anabolism; positive regulation of heme biosynthesis; positive regulation of heme formation; positive regulation of heme synthesis; up regulation of heme biosynthetic process
Parent terms: is a regulation of heme biosynthetic process; is a positive regulation of tetrapyrrole biosynthetic process
Regulates: positively regulates heme biosynthetic process
